Organism: Homo sapiens
Source: DisGeNET, all sources
Class: Disease or Syndrome

Score below 0.1, mostly text-mined (43):
GDNF, CRP, GFRA1, RET, ALB, AMBP, ARSA, CALCA, COL1A1, COL3A1, GAP43, GJA1, HPGD, IL6, MMP1, MMP9, MT-CO1, MT-CO2, NME2, NPHS1, OAS1, P2RY1, SERPINA1, PTGS1, PTGS2,
S100B, TAC1, TACR2, TIMP2, TNF, COLQ, PHOX2B, ADIPOQ, CALCRL, VUR, CHDH, ARHGAP15, RHOU, AASDHPPT, TAC4, NME1-NME2, NALF1, MTCO2P12

Disease: Diverticulosis
UMLS: C1510475
